Disease: Congenital muscular dystrophy with cerebellar involvement
Species: Homo sapiens
Database: Orphanet rare diseases and associated genes
Description: A rare, congenital muscular dystrophy due to dystroglycanopathy characterized by proximal muscle weakness with a tendency for muscle hypertrophy and pseudohypertrophy, variable cognitive impairment, microcephaly, cerebellar hypoplasia with or without cysts, and other structural brain anomalies.
Identifier: ORPHA:370959
Parent terms: is a Disorder of O-mannosylglycan synthesis; is a Congenital disorder of glycosylation with neurological involvement; is a Congenital muscular dystrophy due to dystroglycanopathy; is a Rare syndromic intellectual disability without multiple congenital anomalies/dysmorphic syndrome

Associated genes (6):
- POMGNT1 (protein O-linked mannose N-acetylglucosaminyltransferase 1 (beta 1,2-)): disease-causing germline mutation(s), PMID:21397493
- POMT1 (protein O-mannosyltransferase 1): disease-causing germline mutation(s), PMID:21397493
- GMPPB (GDP-mannose pyrophosphorylase B): disease-causing germline mutation(s), PMID:23768512 PMID:21397493
- POMT2 (protein O-mannosyltransferase 2): disease-causing germline mutation(s), PMID:21397493
- FKRP (fukutin related protein): disease-causing germline mutation(s), PMID:21397493
- POMK (protein O-mannose kinase): disease-causing germline mutation(s) (loss of function), PMID:24925318
